# ACAN

Organism: Homo sapiens
Source: Harmonizome dataset Pathway Commons Protein-Protein Interactions
Set type: interacting protein
Association: protein-protein associations from low-throughput or high-throughput protein-protein interaction data
Measurement: association by data aggregation

aggrecan. This gene is a member of the aggrecan/versican proteoglycan family. The encoded protein is an integral part of the extracellular matrix in cartilagenous tissue and it withstands compression in cartilage. Mutations in this gene may be involved in skeletal dysplasia and spinal degeneration. Multiple alternatively spliced transcript variants that encode different protein isoforms have been observed in this gene. [provided by RefSeq, Jul 2008] (NCBI Entrez Gene Database, 176)

Genes (46):
- ADAMTS1 (ADAM metallopeptidase with thrombospondin type 1 motif 1)
- ADAMTS16 (ADAM metallopeptidase with thrombospondin type 1 motif 16)
- ADAMTS18 (ADAM metallopeptidase with thrombospondin type 1 motif 18)
- ADAMTS4 (ADAM metallopeptidase with thrombospondin type 1 motif 4)
- ADAMTS5 (ADAM metallopeptidase with thrombospondin type 1 motif 5)
- ADAMTS8 (ADAM metallopeptidase with thrombospondin type 1 motif 8)
- ADAMTS9 (ADAM metallopeptidase with thrombospondin type 1 motif 9)
- B3GNT1
- B3GNT2 (UDP-GlcNAc:betaGal beta-1,3-N-acetylglucosaminyltransferase 2)
- B3GNT3 (UDP-GlcNAc:betaGal beta-1,3-N-acetylglucosaminyltransferase 3)
- B3GNT4 (UDP-GlcNAc:betaGal beta-1,3-N-acetylglucosaminyltransferase 4)
- B3GNT7 (UDP-GlcNAc:betaGal beta-1,3-N-acetylglucosaminyltransferase 7)
- B4GALT1 (beta-1,4-galactosyltransferase 1)
- B4GALT2 (beta-1,4-galactosyltransferase 2)
- B4GALT3 (beta-1,4-galactosyltransferase 3)
- B4GALT4 (beta-1,4-galactosyltransferase 4)
- B4GALT5 (beta-1,4-galactosyltransferase 5)
- B4GALT6 (beta-1,4-galactosyltransferase 6)
- CHST1 (carbohydrate sulfotransferase 1)
- CHST2 (carbohydrate sulfotransferase 2)
- CHST5 (carbohydrate sulfotransferase 5)
- CHST6 (carbohydrate sulfotransferase 6)
- CTSB (cathepsin B)
- FBLN1 (fibulin 1)
- FBLN2 (fibulin 2)
- HAPLN1 (hyaluronan and proteoglycan link protein 1)
- LUM (lumican)
- MMP1 (matrix metallopeptidase 1)
- MMP12 (matrix metallopeptidase 12)
- MMP13 (matrix metallopeptidase 13)
- MMP14 (matrix metallopeptidase 14)
- MMP19 (matrix metallopeptidase 19)
- MMP2 (matrix metallopeptidase 2)
- MMP20 (matrix metallopeptidase 20)
- MMP3 (matrix metallopeptidase 3)
- MMP7 (matrix metallopeptidase 7)
- MMP8 (matrix metallopeptidase 8)
- MMP9 (matrix metallopeptidase 9)
- PCOLCE (procollagen C-endopeptidase enhancer)
- ST3GAL1 (ST3 beta-galactoside alpha-2,3-sialyltransferase 1)
- ST3GAL2 (ST3 beta-galactoside alpha-2,3-sialyltransferase 2)
- ST3GAL3 (ST3 beta-galactoside alpha-2,3-sialyltransferase 3)
- ST3GAL4 (ST3 beta-galactoside alpha-2,3-sialyltransferase 4)
- ST3GAL6 (ST3 beta-galactoside alpha-2,3-sialyltransferase 6)
- TNFAIP6 (TNF alpha induced protein 6)
- TNR (tenascin R)

Link: http://www.ncbi.nlm.nih.gov/gene/176
